Organism: Homo sapiens
Source: KEA3, mentha library
Content: binding partners from mentha

Interacting proteins (62):
EIF2AK2, RACGAP1, STK3, FOXP2, NELFA, ANG, PAX6, CDC25B, OTX2, SNIP1, GLYR1, FKBP5, NEDD4L, CCNE2, SKP1, SKP2, LHX3, APP, CDK5R1, CKS2, GMNN, TFDP1, CDKN3, STIP1, HSPA4,
CDK5, HSP90AA1, CKS1B, PPARA, CDKN1C, STK4, RB1, OR2G6, CUL1, CABLES2, CCNC, SPDYE4, ARRB2, AKT2, LHX4, HSPA1L, SNW1, DMBX1, CDC25A, CCNA2, CCNQ, CDKN1B, COPS6, PAX5, CDT1,
B3GNT2, PAX8, CDK2, CDK1, CDKN1A, CCNB1, CCNE1, CCND3, HSPA8, COPS5, HSP90AB1, EEF1A2

Kinase: CDK3 (cyclin dependent kinase 3)
